Organism: Danio rerio
Source: FishEnrichr library GO Biological Process 2018
Set type: genes annotated to a Gene Ontology biological process

Genes (31):
- riok1 (RIO kinase 1 (yeast))
- wdr3 (WD repeat domain 3)
- lsm6 (LSM6 homolog, U6 small nuclear RNA and mRNA degradation associated)
- tsr3 (TSR3 ribosome maturation factor)
- npm1b (nucleophosmin 1b)
- npm1a (nucleophosmin 1a)
- rps5 (ribosomal protein S5)
- rps27l (ribosomal protein S27 like)
- nom1 (nucleolar protein with MIF4G domain 1)
- eral1 (Era like 12S mitochondrial rRNA chaperone 1)
- nol11 (nucleolar protein 11)
- surf6 (surfeit 6)
- mrps7 (mitochondrial ribosomal protein S7)
- rrp7a (ribosomal RNA processing 7 homolog A)
- snu13b (SNU13 homolog, small nuclear ribonucleoprotein b (U4/U6.U5))
- riok3 (RIO kinase 3 (yeast))
- nob1 (NIN1 (RPN12) binding protein 1 homolog)
- rpsa (ribosomal protein SA)
- rps7 (ribosomal protein S7)
- snu13a (SNU13 homolog, small nuclear ribonucleoprotein a (U4/U6.U5))
- rps27
- mrps11 (mitochondrial ribosomal protein S11)
- riok2 (RIO kinase 2 (yeast))
- rps19 (ribosomal protein S19)
- rps10 (ribosomal protein S10)
- rps15 (ribosomal protein S15)
- srfbp1 (serum response factor binding protein 1)
- rps14 (ribosomal protein S14)
- ltv1 (LTV1 ribosome biogenesis factor)
- pwp2h (PWP2 small subunit processome component)
- rps28 (ribosomal protein S28)

Set: ribosomal small subunit biogenesis (GO:0042274)
